Organism: Homo sapiens
Source: Harmonizome dataset HMDB Metabolites of Enzymes
Set type: metabolite
Association: protein-metabolite associations by manual literature curation
Measurement: association by literature curation

Genes (34):
LIPA, LIPE, APOA4, LPL, CPT1A, CETP, DGAT2, SLC27A1, APOB, LIPG, PLB1, MOGAT1, PNPLA4, DGAT1, LIPF, MGLL, PNLIPRP2, PNLIP, CES1, APOA5, LIPC, CD36, PNLIPRP1, P4HB, APOE,
MTTP, APOA1, PNPLA3, CPT1B, CEL, MOGAT3, APOC3, MOGAT2, CPT2

Set: TG(24:1(15Z)/20:3(5Z,8Z,11Z)/20:4(8Z,11Z,14Z,17Z))
Link: http://www.hmdb.ca/metabolites/HMDB52120
